# cutaneous porphyria

Organism: Danio rerio
Source: Alliance of Genome Resources disease annotations
Evidence codes: IEA electronic annotation

An autosomal recessive porphyria that is due to a deficiency of UROPORPHYRINOGEN III SYNTHASE in the BONE MARROW; also known as congenital erythropoietic porphyria. This disease is characterized by SPLENOMEGALY; ANEMIA; photosensitivity; cutaneous lesions; accumulation of hydroxymethylbilane; and increased excretion of UROPORPHYRINS and COPROPORPHYRINS.

Associated genes (3):
- fech (ferrochelatase): implicated via orthology, IEA based on FECH (Hsa)
- uros (uroporphyrinogen III synthase): implicated via orthology, IEA based on UROS (Hsa), Uros (Mmu); IEA based on UROS (Hsa), Uros (Rno)
- alas2 (5'-aminolevulinate synthase 2): implicated via orthology, IEA based on ALAS2 (Hsa)

Identifier: DOID:13271
Synonyms: CEP; congenital erythropoietic porphyria; deficiency of uroporphyrinogen III synthase; Erythropoietic Porphyrias; Gunther's Disease; Gunther Disease
Parent terms: is a porphyria; is a Genetic Skin Diseases
